FAM73A
Homo sapiens, Enrichr library BioPlex 2017

Set type: proteins that physically interact with the named protein or belong to its complex
Resource: http://bioplex.hms.harvard.edu/

Genes (10):
- ERP44 (endoplasmic reticulum protein 44)
- PNKD (PNKD metallo-beta-lactamase domain containing)
- EPHA1 (EPH receptor A1)
- ZNF555 (zinc finger protein 555)
- CD70 (CD70 molecule)
- PACC1 (proton activated chloride channel 1)
- NCR3LG1 (natural killer cell cytotoxicity receptor 3 ligand 1)
- COMTD1 (catechol-O-methyltransferase domain containing 1)
- PTGER3 (prostaglandin E receptor 3)
- SIGLECL1 (SIGLEC family like 1)
